Set: GOBP_PURINE_RIBONUCLEOSIDE_CATABOLIC_PROCESS
Species: Mus musculus
Database: MSigDB 2026.2.Mm, GO biological process
Description: purine ribonucleoside catabolic process
Exact source: GO:0046130

Members (9):
- Ada (adenosine deaminase)
- Adal
- Enpp4 (ectonucleotide pyrophosphatase/phosphodiesterase 4)
- Pnp (purine-nucleoside phosphorylase)
- Pnp2 (purine-nucleoside phosphorylase 2)
- Uox (urate oxidase)
- Urad (ureidoimidazoline (2-oxo-4-hydroxy-4-carboxy-5) decarboxylase)
- Urah (urate (5-hydroxyiso-) hydrolase)
- Xdh (xanthine dehydrogenase)
